Transcription factor: POU2F1 (POU class 2 homeobox 1)
Species: Homo sapiens
Database: TransmiR v3, ChIP-seq

Level 1: binding at a predicted promoter (230):
hsa-let-7a-2, hsa-mir-100, hsa-mir-10392, hsa-mir-10393, hsa-mir-10394, hsa-mir-10396a, hsa-mir-10396b, hsa-mir-10397, hsa-mir-10398, hsa-mir-10400, hsa-mir-10401, hsa-mir-10526, hsa-mir-107, hsa-mir-1179, hsa-mir-1183, hsa-mir-1184-1, hsa-mir-1200, hsa-mir-12119, hsa-mir-12122, hsa-mir-12126, hsa-mir-12127, hsa-mir-12128, hsa-mir-12129, hsa-mir-12130, hsa-mir-12136,
hsa-mir-1225, hsa-mir-1234, hsa-mir-1244-1, hsa-mir-1252, hsa-mir-1255a, hsa-mir-125b-1, hsa-mir-1271, hsa-mir-1275, hsa-mir-1284, hsa-mir-1288, hsa-mir-1289-1, hsa-mir-129-2, hsa-mir-1302-10, hsa-mir-1302-2, hsa-mir-1302-3, hsa-mir-1302-9, hsa-mir-130b, hsa-mir-139, hsa-mir-146b, hsa-mir-1538, hsa-mir-15a, hsa-mir-16-1, hsa-mir-184, hsa-mir-1843, hsa-mir-1910,
hsa-mir-197, hsa-mir-203b, hsa-mir-219a-1, hsa-mir-2276, hsa-mir-2355, hsa-mir-2467, hsa-mir-28, hsa-mir-29b-2, hsa-mir-29c, hsa-mir-301b, hsa-mir-3124, hsa-mir-3128, hsa-mir-3143, hsa-mir-3145, hsa-mir-3147, hsa-mir-3174, hsa-mir-3178, hsa-mir-3180-1, hsa-mir-3180-2, hsa-mir-3180-3, hsa-mir-3180-4, hsa-mir-3180-5, hsa-mir-3184, hsa-mir-3188, hsa-mir-3193,
hsa-mir-3197, hsa-mir-339, hsa-mir-34a, hsa-mir-3605, hsa-mir-3613, hsa-mir-3615, hsa-mir-3621, hsa-mir-3648-1, hsa-mir-3648-2, hsa-mir-3650, hsa-mir-3661, hsa-mir-3678, hsa-mir-3680-2, hsa-mir-3684, hsa-mir-3692, hsa-mir-371b, hsa-mir-3908, hsa-mir-3909, hsa-mir-3913-1, hsa-mir-3913-2, hsa-mir-3919, hsa-mir-3925, hsa-mir-3927, hsa-mir-4256, hsa-mir-4296,
hsa-mir-4425, hsa-mir-4440, hsa-mir-4441, hsa-mir-4442, hsa-mir-4477a, hsa-mir-4487, hsa-mir-4492, hsa-mir-4496, hsa-mir-4507, hsa-mir-4508, hsa-mir-4513, hsa-mir-4520-2, hsa-mir-4522, hsa-mir-4529, hsa-mir-4530, hsa-mir-4537, hsa-mir-4538, hsa-mir-4539, hsa-mir-4638, hsa-mir-4640, hsa-mir-4644, hsa-mir-4660, hsa-mir-4667, hsa-mir-4669, hsa-mir-4674,
hsa-mir-4683, hsa-mir-4687, hsa-mir-4697, hsa-mir-4712, hsa-mir-4715, hsa-mir-4716, hsa-mir-4728, hsa-mir-4739, hsa-mir-4754, hsa-mir-4755, hsa-mir-4758, hsa-mir-4793, hsa-mir-4795, hsa-mir-4796, hsa-mir-4797, hsa-mir-4802, hsa-mir-4999, hsa-mir-5003, hsa-mir-5004, hsa-mir-5008, hsa-mir-5087, hsa-mir-5093, hsa-mir-5188, hsa-mir-5194, hsa-mir-5195,
hsa-mir-548ap, hsa-mir-548bb, hsa-mir-548d-2, hsa-mir-548f-1, hsa-mir-548f-3, hsa-mir-548h-2, hsa-mir-548n, hsa-mir-5571, hsa-mir-564, hsa-mir-568, hsa-mir-5692c-2, hsa-mir-5693, hsa-mir-5696, hsa-mir-5704, hsa-mir-5708, hsa-mir-5787, hsa-mir-604, hsa-mir-6073, hsa-mir-6077, hsa-mir-6080, hsa-mir-612, hsa-mir-6124, hsa-mir-6131, hsa-mir-617, hsa-mir-618,
hsa-mir-624, hsa-mir-626, hsa-mir-639, hsa-mir-642a, hsa-mir-651, hsa-mir-6511a-2, hsa-mir-6529, hsa-mir-659, hsa-mir-661, hsa-mir-663a, hsa-mir-670, hsa-mir-671, hsa-mir-6721, hsa-mir-6724-2, hsa-mir-6724-3, hsa-mir-6730, hsa-mir-6736, hsa-mir-6737, hsa-mir-6738, hsa-mir-6742, hsa-mir-6745, hsa-mir-6754, hsa-mir-6770-2, hsa-mir-6773, hsa-mir-6784,
hsa-mir-6796, hsa-mir-6797, hsa-mir-6810, hsa-mir-6825, hsa-mir-6859-2, hsa-mir-6871, hsa-mir-6872, hsa-mir-6881, hsa-mir-6887, hsa-mir-7-1, hsa-mir-7-2, hsa-mir-7155, hsa-mir-760, hsa-mir-7844, hsa-mir-7845, hsa-mir-7855, hsa-mir-7976, hsa-mir-8066, hsa-mir-8072, hsa-mir-8075, hsa-mir-8076, hsa-mir-8085, hsa-mir-8089, hsa-mir-9-1, hsa-mir-9-2,
hsa-mir-9-3, hsa-mir-92b, hsa-mir-938, hsa-mir-9898, hsa-mir-9902-1

Level 2: binding at a promoter supported by high-throughput data (452):
hsa-let-7a-1 hsa-let-7c hsa-let-7d hsa-let-7f-1 hsa-let-7f-2 hsa-let-7i hsa-mir-101-2 hsa-mir-103a-1 hsa-mir-103a-2 hsa-mir-10a hsa-mir-1178 hsa-mir-1180 hsa-mir-1224 hsa-mir-1226 hsa-mir-1227 hsa-mir-1236 hsa-mir-1248 hsa-mir-1254-1 hsa-mir-1255b-2 hsa-mir-125b-2 hsa-mir-1266 hsa-mir-1268b hsa-mir-1273d hsa-mir-1273h hsa-mir-1276
hsa-mir-1278 hsa-mir-1282 hsa-mir-1287 hsa-mir-1290 hsa-mir-1291 hsa-mir-1292 hsa-mir-1293 hsa-mir-1294 hsa-mir-1296 hsa-mir-1302-11 hsa-mir-1302-4 hsa-mir-1303 hsa-mir-1304 hsa-mir-1306 hsa-mir-1307 hsa-mir-130a hsa-mir-1322 hsa-mir-1343 hsa-mir-146a hsa-mir-147b hsa-mir-148a hsa-mir-148b hsa-mir-151a hsa-mir-1537 hsa-mir-1539
hsa-mir-15b hsa-mir-16-2 hsa-mir-17 hsa-mir-1825 hsa-mir-186 hsa-mir-188 hsa-mir-18a hsa-mir-1909 hsa-mir-191 hsa-mir-1913 hsa-mir-1914 hsa-mir-19a hsa-mir-19b-1 hsa-mir-203a hsa-mir-20a hsa-mir-21 hsa-mir-210 hsa-mir-2116 hsa-mir-22 hsa-mir-2277 hsa-mir-2909 hsa-mir-301a hsa-mir-3064 hsa-mir-30a hsa-mir-30b
hsa-mir-30c-1 hsa-mir-30c-2 hsa-mir-30d hsa-mir-30e hsa-mir-3115 hsa-mir-3121 hsa-mir-3122 hsa-mir-3127 hsa-mir-3136 hsa-mir-3137 hsa-mir-3140 hsa-mir-3142 hsa-mir-3146 hsa-mir-3150a hsa-mir-3153 hsa-mir-3155a hsa-mir-3157 hsa-mir-3158-1 hsa-mir-3160-1 hsa-mir-3161 hsa-mir-3162 hsa-mir-3163 hsa-mir-3164 hsa-mir-3165 hsa-mir-3171
hsa-mir-3173 hsa-mir-3176 hsa-mir-3177 hsa-mir-3179-1 hsa-mir-3179-4 hsa-mir-3181 hsa-mir-3192 hsa-mir-3198-2 hsa-mir-3199-2 hsa-mir-32 hsa-mir-320a hsa-mir-320b-2 hsa-mir-324 hsa-mir-326 hsa-mir-33a hsa-mir-340 hsa-mir-3607 hsa-mir-3610 hsa-mir-3611 hsa-mir-3614 hsa-mir-3618 hsa-mir-362 hsa-mir-3620 hsa-mir-3651 hsa-mir-3652
hsa-mir-3654 hsa-mir-3655 hsa-mir-3656 hsa-mir-3657 hsa-mir-3658 hsa-mir-3662 hsa-mir-3677 hsa-mir-3680-1 hsa-mir-378d-2 hsa-mir-378j hsa-mir-3912 hsa-mir-3916 hsa-mir-3936 hsa-mir-3939 hsa-mir-3940 hsa-mir-3941 hsa-mir-3942 hsa-mir-423 hsa-mir-425 hsa-mir-4254 hsa-mir-4257 hsa-mir-4258 hsa-mir-4259 hsa-mir-4263 hsa-mir-4306
hsa-mir-4308 hsa-mir-4315-1 hsa-mir-4315-2 hsa-mir-4422 hsa-mir-4424 hsa-mir-4434 hsa-mir-4438 hsa-mir-4447 hsa-mir-4448 hsa-mir-4449 hsa-mir-4452 hsa-mir-4453 hsa-mir-4457 hsa-mir-4458 hsa-mir-4459 hsa-mir-4461 hsa-mir-4467 hsa-mir-4470 hsa-mir-4479 hsa-mir-4482 hsa-mir-4485 hsa-mir-4498 hsa-mir-449a hsa-mir-449b hsa-mir-449c
hsa-mir-4503 hsa-mir-4504 hsa-mir-4511 hsa-mir-4512 hsa-mir-4515 hsa-mir-4517 hsa-mir-4523 hsa-mir-454 hsa-mir-4633 hsa-mir-4639 hsa-mir-4642 hsa-mir-4646 hsa-mir-4651 hsa-mir-4655 hsa-mir-4657 hsa-mir-4663 hsa-mir-4666a hsa-mir-4668 hsa-mir-4672 hsa-mir-4673 hsa-mir-4677 hsa-mir-4685 hsa-mir-4690 hsa-mir-4691 hsa-mir-4695
hsa-mir-4698 hsa-mir-4706 hsa-mir-4707 hsa-mir-4720 hsa-mir-4721 hsa-mir-4722 hsa-mir-4723 hsa-mir-4727 hsa-mir-4730 hsa-mir-4738 hsa-mir-4742 hsa-mir-4744 hsa-mir-4745 hsa-mir-4748 hsa-mir-4750 hsa-mir-4753 hsa-mir-4762 hsa-mir-4774 hsa-mir-4779 hsa-mir-4781 hsa-mir-4782 hsa-mir-4786 hsa-mir-4800 hsa-mir-4804 hsa-mir-491
hsa-mir-499a hsa-mir-5000 hsa-mir-5001 hsa-mir-5009 hsa-mir-500a hsa-mir-500b hsa-mir-501 hsa-mir-502 hsa-mir-5047 hsa-mir-5088 hsa-mir-5089 hsa-mir-5090 hsa-mir-5091 hsa-mir-5094 hsa-mir-5187 hsa-mir-532 hsa-mir-544b hsa-mir-548a-3 hsa-mir-548ac hsa-mir-548al hsa-mir-548aw hsa-mir-548d-1 hsa-mir-548k hsa-mir-548l hsa-mir-548o-2
hsa-mir-548u hsa-mir-550a-1 hsa-mir-550a-2 hsa-mir-554 hsa-mir-555 hsa-mir-558 hsa-mir-5582 hsa-mir-5584 hsa-mir-5585 hsa-mir-5586 hsa-mir-5587 hsa-mir-5588 hsa-mir-559 hsa-mir-562 hsa-mir-567 hsa-mir-5682 hsa-mir-5687 hsa-mir-5688 hsa-mir-569 hsa-mir-5690 hsa-mir-5692b hsa-mir-5695 hsa-mir-5697 hsa-mir-5706 hsa-mir-571
hsa-mir-576 hsa-mir-578 hsa-mir-579 hsa-mir-580 hsa-mir-581 hsa-mir-582 hsa-mir-586 hsa-mir-588 hsa-mir-589 hsa-mir-590 hsa-mir-591 hsa-mir-593 hsa-mir-597 hsa-mir-600 hsa-mir-605 hsa-mir-6070 hsa-mir-6075 hsa-mir-608 hsa-mir-609 hsa-mir-611 hsa-mir-6125 hsa-mir-6133 hsa-mir-619 hsa-mir-623 hsa-mir-625
hsa-mir-627 hsa-mir-628 hsa-mir-629 hsa-mir-630 hsa-mir-632 hsa-mir-635 hsa-mir-636 hsa-mir-638 hsa-mir-640 hsa-mir-641 hsa-mir-643 hsa-mir-644a hsa-mir-647 hsa-mir-648 hsa-mir-6501 hsa-mir-6505 hsa-mir-6508 hsa-mir-6511a-1 hsa-mir-6511b-1 hsa-mir-6511b-2 hsa-mir-6514 hsa-mir-6516 hsa-mir-658 hsa-mir-660 hsa-mir-664a
hsa-mir-664b hsa-mir-6735 hsa-mir-6739 hsa-mir-6740 hsa-mir-6741 hsa-mir-6743 hsa-mir-6746 hsa-mir-6747 hsa-mir-6748 hsa-mir-6749 hsa-mir-6750 hsa-mir-6751 hsa-mir-6752 hsa-mir-6755 hsa-mir-6758 hsa-mir-6759 hsa-mir-6761 hsa-mir-6762 hsa-mir-6765 hsa-mir-6766 hsa-mir-6767 hsa-mir-6769a hsa-mir-6770-1 hsa-mir-6770-3 hsa-mir-6775
hsa-mir-6776 hsa-mir-6778 hsa-mir-6779 hsa-mir-6780a hsa-mir-6780b hsa-mir-6781 hsa-mir-6783 hsa-mir-6785 hsa-mir-6786 hsa-mir-6789 hsa-mir-6791 hsa-mir-6793 hsa-mir-6798 hsa-mir-6799 hsa-mir-6801 hsa-mir-6802 hsa-mir-6803 hsa-mir-6804 hsa-mir-6806 hsa-mir-6807 hsa-mir-6811 hsa-mir-6812 hsa-mir-6816 hsa-mir-6817 hsa-mir-6819
hsa-mir-6823 hsa-mir-6824 hsa-mir-6826 hsa-mir-6827 hsa-mir-6830 hsa-mir-6831 hsa-mir-6832 hsa-mir-6833 hsa-mir-6835 hsa-mir-6836 hsa-mir-6837 hsa-mir-6838 hsa-mir-6839 hsa-mir-6840 hsa-mir-6843 hsa-mir-6844 hsa-mir-6847 hsa-mir-6848 hsa-mir-6849 hsa-mir-6850 hsa-mir-6851 hsa-mir-6852 hsa-mir-6853 hsa-mir-6855 hsa-mir-6857
hsa-mir-6859-1 hsa-mir-6859-3 hsa-mir-6861 hsa-mir-6862-1 hsa-mir-6862-2 hsa-mir-6866 hsa-mir-6869 hsa-mir-6870 hsa-mir-6874 hsa-mir-6877 hsa-mir-6878 hsa-mir-6879 hsa-mir-6882 hsa-mir-6883 hsa-mir-6884 hsa-mir-6886 hsa-mir-6889 hsa-mir-6890 hsa-mir-6891 hsa-mir-6894 hsa-mir-6895 hsa-mir-7106 hsa-mir-7107 hsa-mir-7109 hsa-mir-7110
hsa-mir-7111 hsa-mir-7113 hsa-mir-761 hsa-mir-762 hsa-mir-765 hsa-mir-769 hsa-mir-7705 hsa-mir-7843 hsa-mir-7851 hsa-mir-8077 hsa-mir-8086 hsa-mir-877 hsa-mir-887 hsa-mir-922 hsa-mir-92a-1 hsa-mir-937 hsa-mir-939 hsa-mir-940 hsa-mir-941-1 hsa-mir-941-2 hsa-mir-941-3 hsa-mir-941-4 hsa-mir-941-5 hsa-mir-942 hsa-mir-943
hsa-mir-98 hsa-mir-99a
